ZC3H10
Homo sapiens, miEAA, miRTarBase mature

microRNAs (13):
hsa-miR-4524b-5p, hsa-miR-6510-5p, hsa-miR-6165, hsa-miR-3665, hsa-miR-4524a-5p, hsa-miR-3125, hsa-miR-374c-3p, hsa-miR-374b-3p, hsa-miR-6859-5p, hsa-miR-125a-3p, hsa-miR-3916, hsa-miR-4690-5p, hsa-miR-562
